# vhl

Organism: Homo sapiens
Source: Harmonizome dataset GeneRIF Biological Term Annotations
Set type: biological term
Association: gene-biological term associations from literature-supported statements describing functions of genes
Measurement: association by literature curation

von Hippel-Lindau tumor suppressor, E3 ubiquitin protein ligase. Von Hippel-Lindau syndrome (VHL) is a dominantly inherited familial cancer syndrome predisposing to a variety of malignant and benign tumors. A germline mutation of this gene is the basis of familial inheritance of VHL syndrome. The protein encoded by this gene is a component of the protein complex that includes elongin B, elongin C, and cullin-2, and possesses ubiquitin ligase E3 activity. This protein is involved in the ubiquitination and degradation of hypoxia-inducible-factor (HIF), which is a transcription factor that plays a central role in the regulation of gene expression by oxygen. RNA polymerase II subunit POLR2G/RPB7 is also reported to be a target of this protein. Alternatively spliced transcript variants encoding distinct isoforms have been observed. [provided by RefSeq, Jul 2008] (NCBI Entrez Gene Database, 7428)

Genes (77):
- AR (androgen receptor)
- ARHGAP35 (Rho GTPase activating protein 35)
- ARNT (aryl hydrocarbon receptor nuclear translocator)
- ATRX (ATRX chromatin remodeler)
- AURKA (aurora kinase A)
- BRCA1 (BRCA1 DNA repair associated)
- BRK1 (BRICK1 subunit of SCAR/WAVE actin nucleating complex)
- CA9 (carbonic anhydrase 9)
- CAMP (cathelicidin antimicrobial peptide)
- CASP8 (caspase 8)
- CBX5 (chromobox 5)
- CCN1 (cellular communication network factor 1)
- CCN2 (cellular communication network factor 2)
- CDH1 (cadherin 1)
- CDKN2A (cyclin dependent kinase inhibitor 2A)
- CHGA (chromogranin A)
- CHGB (chromogranin B)
- CLDN1 (claudin 1)
- CLU (clusterin)
- COL1A1 (collagen type I alpha 1 chain)
- CXCR4 (C-X-C motif chemokine receptor 4)
- CYBA (cytochrome b-245 alpha chain)
- DDIT4 (DNA damage inducible transcript 4)
- EGFR (epidermal growth factor receptor)
- EGLN1 (egl-9 family hypoxia inducible factor 1)
- EGLN2 (egl-9 family hypoxia inducible factor 2)
- EPAS1 (endothelial PAS domain protein 1)
- EPO (erythropoietin)
- EPOR (erythropoietin receptor)
- FHIT (fragile histidine triad diadenosine triphosphatase)
- GLI1 (GLI family zinc finger 1)
- HDAC1 (histone deacetylase 1)
- HIF1A (hypoxia inducible factor 1 subunit alpha)
- HNRNPA2B1 (heterogeneous nuclear ribonucleoprotein A2/B1)
- IGF1R (insulin like growth factor 1 receptor)
- JUNB (JunB proto-oncogene, AP-1 transcription factor subunit)
- KDM5C (lysine demethylase 5C)
- KLF10 (KLF transcription factor 10)
- KRAS (KRas proto-oncogene, GTPase)
- LIMD1 (LIM domain containing 1)
- LMNA (lamin A/C)
- MAD2L1 (mitotic arrest deficient 2 like 1)
- MAPK7 (mitogen-activated protein kinase 7)
- MIR155 (microRNA 155)
- MIR204 (microRNA 204)
- MIR23B (microRNA 23b)
- MIR566
- MMP14 (matrix metallopeptidase 14)
- MYC (MYC proto-oncogene, bHLH transcription factor)
- NEDD8 (NEDD8 ubiquitin like modifier)
- NOX1 (NADPH oxidase 1)
- NOX4 (NADPH oxidase 4)
- OCLN (occludin)
- PBRM1 (polybromo 1)
- PIAS4 (protein inhibitor of activated STAT 4)
- PLA2R1 (phospholipase A2 receptor 1)
- POLR2A (RNA polymerase II subunit A)
- PROK1 (prokineticin 1)
- PTEN (phosphatase and tensin homolog)
- RET (ret proto-oncogene)
- RHOA (ras homolog family member A)
- SDHB (succinate dehydrogenase complex iron sulfur subunit B)
- SDHC (succinate dehydrogenase complex subunit C)
- SDHD (succinate dehydrogenase complex subunit D)
- SHH (sonic hedgehog signaling molecule)
- SNAI1 (snail family transcriptional repressor 1)
- SOCS1 (suppressor of cytokine signaling 1)
- SPP1 (secreted phosphoprotein 1)
- TGFBI (transforming growth factor beta induced)
- TP53 (tumor protein p53)
- TPT1 (tumor protein, translationally-controlled 1)
- TRPM3 (transient receptor potential cation channel subfamily M member 3)
- VEGFA (vascular endothelial growth factor A)
- VHL (von Hippel-Lindau tumor suppressor)
- VTN (vitronectin)
- ZEB2 (zinc finger E-box binding homeobox 2)
- ZNF154 (zinc finger protein 154)
